Brain Abscess
Homo sapiens, Harmonizome dataset CTD Gene-Disease Associations

A collection of pus, immune cells, and other material in the brain. (Human Phenotype Ontology, HP_0030049)

Link: http://ctdbase.org/detail.go?type=disease&acc=MESH:D001922
Set type: disease
Association: gene-disease associations by manual literature curation
Measurement: association by literature curation

Genes (7):
- ABCC3 (ATP binding cassette subfamily C member 3)
- SLC22A7 (solute carrier family 22 member 7)
- VLDLR (very low density lipoprotein receptor)
- TAGLN (transgelin)
- CDKN1A (cyclin dependent kinase inhibitor 1A)
- ABCC2 (ATP binding cassette subfamily C member 2)
- CCN4 (cellular communication network factor 4)
